# immunodeficiency 17

Organism: Mus musculus
Source: Alliance of Genome Resources disease annotations
Evidence codes: IEA electronic annotation

A T cell deficiency characterized by partial T-cell lymphopenia with normal numbers of B and NK cells and highly variable clinical severity that has material basis in homozygous or compound heterozygous mutation in the CD3G gene on chromosome 11q23.3.

Associated genes (1):
- Cd3g (CD3 antigen, gamma polypeptide): implicated via orthology, IEA based on CD3G (Hsa)

Identifier: DOID:0111973
Synonyms: CD3-gamma deficiency; CD3 Gamma Deficient; CD3G-RELATED CONDITION; COMBINED IMMUNODEFICIENCY DUE TO CD3GAMMA DEFICIENCY; IMD17; immunodeficiency 17, CD3 gamma deficient
Parent terms: is a autosomal recessive disease; is a T cell deficiency
